Transcription factor: ZNF615 (zinc finger protein 615)
Species: Homo sapiens
Database: ChEA3, GTEx co-expression library
Content: the 300 genes whose expression follows the factor's most closely across GTEx samples

Co-expressed genes (300):
ZSCAN26 ZNF614 ZNF613 ZNF568 GPALPP1 ZNF510 KRABD4 ZNF527 ZNF585A ZNF532 ZNF566 TIGD7 TRMT10B EMSY ZNF649 TXNDC16 ZNF347 MECP2 ZBTB10 ZBED8 LINC01278 ZNF227 PCNP KLHDC1 ZFP37
LRCH2 LRCH3 HECTD2 RSF1 ZNF471 SSBP2 ATRX AKT3 MPHOSPH8 ZNF34 MPDZ COX20 ZNF17 ZNF350 HDX ZNF827 ZNF639 GNPDA2 TRPC1 ZNF630 ZFP2 ZNF785 ZMYND11 TERF1 ZNF235
EPC2 ZNF181 CBX7 PHF2 ZNF781 MBD5 ZNF549 ZNF420 CHIC1 ZNF286A ZNF585B KMT2A ZNF354C C5orf24 SMAD4 ZNF461 ZNF528 DIP2C LATS1 ZFP82 ZNF660 ZNF727 ZNF542P ZNF582 ZNF626
SLC25A27 NSD3 SCAMP2 ZNF175 ZDHHC17 MINDY2 KIAA1614 SPIN3 TRAF3IP2-AS1 SMAD9 ARMCX1 FAM20B ADAMTS9-AS2 ZNF337 KBTBD3 RRAGB ZFP14 DIXDC1 ZNF283 NFIA ZBTB4 ASH1L INPP5A ZNF248 ZNF280D
FAM133B ZNF112 GATAD2A SPART ZNF484 ZNF620 BMPR1A ZNF761 PCDHB10 ARHGEF17 KIDINS220 ZNF14 RNF180 TCEAL1 ZNF286B TYW3 INPP5B ZNF83 WAC RPRD2 ZNF594 ZNF285 ZNF302 ZNF790 TSPYL3
TTC28-AS1 RAB9B PLEKHA3 ZNF512 ZNF454 RBFOX2 ZNF790-AS1 ZNF397 SP4 ZNF491 ZNF704 ZC3H12B DTX3 PCDHB18P MAPK13 ZNF197 ZNF253 ZNF493 TOB2 PCDHGA5 ZNF260 RNF146 STEAP2 TAS2R14 PRUNE2
MAGI2-AS3 PRDM11 KLF3-AS1 CASP8AP2 CCNI ARPC5L ITPR1 TRIM52 SLC30A4 ARHGEF25 ARB2A TTC33 SNRNP48 KANSL1L ZDHHC15 RAD52 SLC26A10P USP47 ZNF540 PMEPA1 EPC1 ZNF835 GFOD3P ZNF780B PM20D2
ZSCAN30 ZNF441 CRYZL1 JMY ZNF470 TRIM23 CYP2U1 PCDHGA6 THUMPD2 ZNF445 ZNF25 ZNF37A RIC8B PGBD1 ZNF250 SORBS1 ILF2 IGSF9B ZNF674 ZNF665 VAMP8 SETBP1 CUX1 CFAP418 DNM2
COPE ARMCX4 TEX264 HNRNPA1L2 ZFPM2 EZH1 MEIS2 TMSB15B PCDHB9 N4BP2L2 LYSMD1 CRTC3 APH1A PLEKHJ1 GTF2IRD2B ZNF605 EID1 TPM3P9 SPIN2B ATG12 ZNF140 ZBTB26 ZNF32 CCND2-AS1 MIB1
PCDHB14 CAPN7 ATXN2 ZNF322 SMPD2 NBEA CEP89 ZFX ZNF225 ZFP28 CROCCP3 MBNL2 TROAP TTC21B RBPMS ZFP30 CD27-AS1 MPDU1 ZBTB41 TAF9B XPA ATF2 MXI1 PURB NPR2
ZNF343 ZFAND1 SEC22C ZNF148 ZDHHC3 SEPTIN7P2 SPOP FAM66C ELP2 USP45 SLC27A4 CGGBP1 VAMP4 ERC1 RNF150 MICU3 EBF4 NEK9 LIFR-AS1 RBSN LINC02145 DCAF17 ZNF880 ZNF419 LSM4
ZNF567-DT PABPC5 ZNF32-AS1 MSRB3 PNISR LURAP1 ZNF529 SETMAR RARB PPP1CA AGO3 ARHGAP6 RNF126 SPEG TAF10 MAP3K7 ZNF37BP FMN1 ARMC1 TNRC6C DORIP1 DMXL1 RALGAPA1 USP27X-DT DCUN1D4
